# RAB39B

Organism: Homo sapiens
Source: miEAA, miRTarBase mature

microRNAs (20):
hsa-miR-4766-5p, hsa-miR-3928-3p, hsa-miR-4778-5p, hsa-miR-3609, hsa-miR-6124, hsa-miR-548ah-5p, hsa-miR-5003-5p, hsa-miR-1-3p, hsa-miR-3065-5p, hsa-miR-520g-3p, hsa-miR-144-3p, hsa-let-7f-2-3p, hsa-miR-548n, hsa-miR-3915, hsa-miR-520h, hsa-miR-548l, hsa-miR-1185-2-3p, hsa-miR-101-3p, hsa-miR-1185-1-3p, hsa-miR-3529-3p
